Organism: Drosophila melanogaster
Source: Alliance of Genome Resources curated wild-type expression

Genes expressed here (1):
- betaTub56D (beta-Tubulin at 56D): (embryonic stage 15, in situ reporter) PMID:8408299; (embryonic stage 17, in situ reporter) PMID:8408299; 1 more

Further genes annotated to more specific terms (1):
- alien (alien)

Structure: embryonic/larval A1-7 intersegmental apodeme
Intersegmental apodeme of embryonic/larval segments A1-7. It is the insertion site for longitudinal and ventral oblique muscles of A1-7 (Campos-Ortega and Hartenstein, 1997, pg 172).
Identifier: FBbt:00001017
Parent terms: is a embryonic/larval abdominal intersegmental apodeme
Child terms with annotated genes: embryonic/larval abdominal 1-2 intersegmental apodeme (1); embryonic/larval abdominal 7-8 intersegmental apodeme (1)
